CALML4
Homo sapiens, miEAA, miRTarBase mature

microRNAs (14):
- hsa-miR-1277-5p
- hsa-miR-190a-3p
- hsa-miR-190a-5p
- hsa-miR-190b-5p
- hsa-miR-223-5p
- hsa-miR-340-5p
- hsa-miR-3686
- hsa-miR-3924
- hsa-miR-4742-3p
- hsa-miR-4778-5p
- hsa-miR-5011-5p
- hsa-miR-511-3p
- hsa-miR-574-5p
- hsa-miR-6867-5p
